Organism: Homo sapiens
Source: Enrichr library Enrichr Submissions TF-Gene Coocurrence
Set type: genes that most often occur with a transcription factor in gene lists submitted by users
Resource: http://amp.pharm.mssm.edu/Enrichr

Genes (299):
UBE3A, RICTOR, LRIG1, PDPK1, RAD23B, HNRNPK, TRIP12, MATR3, HOOK1, TBL1XR1, CNOT1, EIF3A, PDS5A, PIK3R1, EIF4G2, API5, CSDE1, HSP90AA1, PPP1R12A, FMR1, BAZ1A, NUCKS1, DDX5, HNRNPU, CREB1,
PCF11, G3BP1, BIRC6, ARID4B, RSF1, PHIP, NSD1, PHC3, PIK3C2A, ETF1, BOD1L1, DMXL1, CD2AP, PKN2, NCOA3, PUM2, LUC7L3, NR3C1, RIF1, SIN3A, SETD2, PCBP2, CEBPZ, WAC, GATAD2B,
SRRM2, MTDH, G3BP2, AHNAK, CHD4, PRP4K, PUM1, NPM1, NONO, HNRNPH1, BAZ1B, HNRNPC, SEC24A, TNPO1, CCAR1, PDS5B, CPEB4, GPBP1, CUL3, IREB2, NF1, FNIP1, USP7, IPO7, SFPQ,
HOOK2, HNRNPD, SMG1, CDC5L, PPIG, PNN, TCERG1, LRPPRC, APC, NCOR1, QSER1, HNRNPM, TRIM33, BTAF1, HNRNPA2B1, EP300, SRSF7, SMCHD1, HUWE1, TMPO, CTDSPL2, CREBRF, UBAP2L, RBM15, EIF4B,
CANX, ZNF292, MGA, PRRC2C, CDK12, EIF5B, AHCTF1, FNDC3A, RBM39, PNISR, SRSF10, BDP1, SBNO1, XRN2, RAPGEF6, MED13L, POLR1B, CEP350, CCNT1, LARP4, AURKB, XPO1, DDX3X, OTUD4, POLR1G,
EPC2, SRCAP, HNRNPA1, NOP58, SMARCA5, PCM1, RBM25, PPP6R3, TET2, DDX6, ZNF148, ARID1A, XRN1, HSPA9, ZC3H11A, CLTC, NAA15, ZMYM2, GPI, ARID1B, JMJD1C, FEM1C, ZC3H15, CHD1, USP15,
GSPT1, NAP1L1, DDR2, ROCK2, MKI67, KPNB1, PABPC1, WNK1, SON, WAPL, THRAP3, DEK, DDX21, HECTD1, ERBIN, NIPBL, BMPR2, RANBP2, ANKRD17, KIF5B, SRRM1, SERBP1, KAT6A, RBBP6, FUBP1,
CHD2, UBR3, DHX15, HSPA8, PITRM1, SSB, HNRNPF, PBRM1, ADNP, PARP1, KTN1, CLINT1, CHD6, ESF1, SIRT1, ZFR, HSPH1, HNRNPA3, BBX, MRPS7, PRPF38B, USP34, SCAF11, EFNA2, KMT2E,
NFAT5, SRSF6, PDZD8, MIB1, KRR1, NUP98, BPTF, PRPF40A, RBM26, HNRNPR, DYRK1A, NRIP1, CAND1, SF3B1, AFF4, PTBP3, YTHDC1, SUZ12, ASCC3, TARDBP, U2SURP, ARIH1, WDR43, ARID2, NUCLEOLIN,
SRSF11, SRSF1, PHF6, YTHDF3, PPP1CB, LNPEP, TPR, OSBPL8, KMT2C, STAG2, EIF5, DDX18, TOP2B, LARP1, MED1, TOP1, FXR1, SREK1, LCOR, SPEN, MRPS12, TRA2B, PKN1, PSIP1, GSK3B,
RPRD2, UPF2, SPAG9, ANKRD12, SYNCRIP, TNRC6B, DHX9, SRSF3, DDX46, SMARCAD1, ATRX, TAOK1, EGR1, EEA1, UBR5, ABCE1, SP3, BCLAF1, ASXL2, FOXN2, PAPOLA, TRAF3, ASH1L, CPSF6, CAPRIN1,
USP9X, SMC3, NUP153, ROCK1, MBNL1, GTPBP4, PHF3, PPP4R3A, TFRC, NOLC1, ARHGAP5, CHD7, MED13, CHD9, ZNF638, AGO2, NUFIP2, CDC73, PTEN, EPRS1, PICALM, FUS, SLTM, CISD2

Set: RBM27
